morphogenesis of a polarized epithelium
Sus scrofa, Gene Ontology annotations

The morphogenetic process in which the anatomical structures of a polarized epithelium are generated and organized. A polarized epithelium is an epithelium where the epithelial sheet is oriented with respect to the planar axis.

Identifier: GO:0001738
Synonyms: epithelial polarization
Parent terms: is a morphogenesis of an epithelium
Child terms with annotated genes: establishment of planar polarity (5); polarized epithelial cell differentiation (7)
Aspect: biological process
Evidence codes: IEA electronic annotation

Genes annotated directly (3):
- ACTB (actin beta): involved in, IEA
- ACTG1 (actin gamma 1): involved in, IEA
- IFT54 (intraflagellar transport 54): involved in, IEA

Further genes annotated to more specific terms (12):
- BRSK1 (BR serine/threonine kinase 1)
- CDC42 (cell division cycle 42)
- CELSR1 (cadherin EGF LAG seven-pass G-type receptor 1)
- INTU (inturned planar cell polarity protein)
- MYO9A (myosin IXA)
- PAFAH1B1 (platelet activating factor acetylhydrolase 1b regulatory subunit 1)
- RHOA (ras homolog family member A)
- SCRIB (scribble planar cell polarity protein)
- SH3BP1 (SH3 domain binding protein 1)
- SYNE4 (spectrin repeat containing nuclear envelope family member 4)
- VANGL2 (VANGL planar cell polarity protein 2)
- ZDHHC7 (zinc finger DHHC-type palmitoyltransferase 7)
